# Chondroitin Sulfates

Organism: Homo sapiens
Source: Harmonizome dataset CTD Gene-Chemical Interactions
Set type: chemical
Association: gene-chemical associations by manual literature curation
Measurement: association by literature curation

Genes (28):
F12, CAT, FGF2, PDGFB, PTGES, TNFRSF11B, BDNF, FGF16, PTGS2, CCL2, MPO, BDKRB2, MMP3, PTN, TNF, KLKB1, IL1B, FGF10, GDNF, MDK, FGF23, PDGFRB, VEGFA, C5, FGF18,
HBEGF, C3, NOS2

Link: http://ctdbase.org/detail.go?type=chem&acc=D002809
